# distal arthrogryposis type 2B

Organism: Homo sapiens
Source: Rat Genome Database disease ontology annotations
Evidence codes: EXP inferred from experiment; IAGP association of genotype and phenotype

A distal arthrogryposis characterized by contractures of the distal joints of the limbs, triangular face, downslanting palpebral fissures, small mouth, and high arched palate.

Genes annotated directly (4):
- MYH3 (myosin heavy chain 3): IAGP from ClinVar PMID:16642020; IAGP from ClinVar PMID:18695058; IAGP PMID:18695058; 3 more
- TNNI2 (troponin I2, fast skeletal type): EXP from CTD; IAGP from ClinVar; IAGP from ClinVar PMID:17194691; 1 more
- TNNT3 (troponin T3, fast skeletal type): IAGP PMID:12865991
- TPM2 (tropomyosin 2): IAGP from ClinVar PMID:25741868

Identifier: DOID:0111599
Synonyms: arthrogryposis multiplex congenita, type 2B; DA2B; distal arthrogryposis multiplex congenita, type 2B; distal arthrogryposis multiplex congenita type II, with craniofacial abnormalities; Freeman-Sheldon syndrome variant; FSSV
Parent terms: is a Distal Arthrogryposis Type 2
Child terms with annotated genes: distal arthrogryposis type 2B1 (3); distal arthrogryposis type 2B2 (1); distal arthrogryposis type 2B3 (1); Distal Arthrogryposis Type 2B4 (1)
